# response to heat (GO:0009408)

Organism: Arabidopsis thaliana
Source: miEAA, GO Annotations indirect mature

microRNAs (1):
ath-miR169a-5p
